Organism: Xenopus tropicalis
Source: Gene Ontology annotations
Aspect: molecular function
Evidence codes: IBA biological aspect of ancestor; IEA electronic annotation

Genes annotated directly (2):
- pip4p1: enables, IEA; IBA
- pip4p2: enables, IEA; IBA

GO term: phosphatidylinositol-4,5-bisphosphate 4-phosphatase activity
Catalysis of the reaction: 1-phosphatidyl-1D-myo-inositol 4,5-bisphosphate + H2O = 1-phosphatidyl-1D-myo-inositol 3-phosphate + phosphate.
Identifier: GO:0034597
Synonyms: 1-phosphatidyl-1D-myo-inositol-4,5-bisphosphate 4-phosphohydrolase activity; phosphatidyl-myo-inositol-4,5-bisphosphate 4-phosphohydrolase activity
Parent terms: is a phosphatidylinositol phosphate 4-phosphatase activity; is a phosphatidylinositol-4,5-bisphosphate phosphatase activity
